Set: PMC6547541-13059 2019 1713 MOESM2 ESM.xlsx-Clo UP-Unnamed 19
Species: Homo sapiens
Database: Enrichr library Rummagene signatures
Study: PMC6547541
Set type: gene sets mined from supplementary tables of open-access papers
Resource: https://rummagene.com/

Labelled up (79):
GRM4, FGD2, UMPS, TNK2, TXK, MCM5, NIPAL1, MAPK8IP2, TMEM175, SOX4, PF4V1, MAP6, TTPA, RGS9, PKD1, PADI3, SLC7A4, SV2A, FAM117A, MAGEL2, VTA1, PSD, TNF, NRG3, TMOD1,
DLG4, RUFY3, ZKSCAN4, ZNF394, MLXIPL, PHF1, USP2, KIF5A, NOVA1, RGS11, SNCG, OSBPL1A, LHFPL5, SLC25A5, RAB38, RAP1GAP2, IFI27, RIC3, OXNAD1, H3-3A, PNMA8A, KIF1A, CARMIL2, VEGFB, SOBP,
KCNJ11, IFI27L1, HSF4, OTOGL, GALNT5, NPAS3, MAN1C1, PDZRN3, EIF2B2, IFI27L2, PRKD1, TSPAN2, EDN2, VWC2L, SH2D3C, PF4, RASSF9, STMN3, CARMIL1, H3-5, RAB26, MTSS2, SLC12A5, MIS18A, GPR19,
KCNN3, SLC8A2, NR6A1, ZKSCAN3
